# histone H4K20me methyltransferase activity

Organism: Drosophila melanogaster
Source: Gene Ontology annotations
Aspect: molecular function
Evidence codes: IEA electronic annotation; IMP mutant phenotype

Catalysis of the reaction: N(6)-methyl-L-lysyl(20)-[histone H4] + S-adenosyl-L-methionine = H+ + N(6),N(6)-dimethyl-L-lysyl(20)-[histone H4] + S-adenosyl-L-homocysteine. This reaction is the addition of a methyl group to the monomethylated lysine residue at position 20 of histone H4, producing H4K20me2.

Genes annotated directly (1):
- Hmt4-20 (Histone methyltransferase 4-20): enables, IMP PMID:18296440; IMP PMID:18493056; IEA

Identifier: GO:0140941
Synonyms: histone H4 methyl lysine(20) N-methyltransferase activity (H4-K20 specific); histone H4K20me methylase activity
Parent terms: is a histone H4K20 methyltransferase activity
